Pathway: C-type natriuretic peptide signaling pathway
Species: Rattus norvegicus
Database: Rat Genome Database Pathway Ontology annotations
Description: The role of the C-type signaling pathway is not well established. The receptor for the C-type natriuretic peptide, unlike the receptors for the other two types of peptides, is non-guanylyl cyclase receptor that appears to couple to adenylyl cyclase inhibition/phospholipase C activation via Gi family of G-protein.
Identifier: PW:0000473
Parent terms: is a natriuretic peptide signaling pathway
Evidence codes: IDA direct assay; IMP mutant phenotype; TAS traceable author statement

Genes annotated directly (3):
- Npr3 (natriuretic peptide receptor 3): IDA PMID:15044621
- Npr2 (natriuretic peptide receptor 2): IMP PMID:16537417
- Nppc (natriuretic peptide C): IMP PMID:15337698; TAS PMID:16537417
